# single-stranded telomeric DNA binding

Organism: Aspergillus nidulans FGSC A4
Source: Gene Ontology annotations
Aspect: molecular function
Evidence codes: IBA biological aspect of ancestor; IEA electronic annotation

Binding to single-stranded telomere-associated DNA.

Genes annotated directly (2):
- ANIA_07423 (replication factor A subunit protein RFA1): enables, IBA
- ANIA_03619 (MRX complex DNA-binding subunit): enables, IBA; IEA

Genes annotated directly: enables, IEA (5):
ANIA_00647, ANIA_02847, ANIA_02141, ANIA_00556, ANIA_10771

Identifier: GO:0043047
Synonyms: telomeric ssDNA binding
Parent terms: is a telomeric repeat DNA binding; is a sequence-specific single stranded DNA binding
Child terms with annotated genes: G-rich strand telomeric DNA binding (1)
